# spindle assembly

Organism: Homo sapiens
Source: Gene Ontology annotations
Aspect: biological process
Evidence codes: IBA biological aspect of ancestor; IDA direct assay; IEA electronic annotation; IMP mutant phenotype; ISS sequence or structural similarity; NAS non-traceable author statement; TAS traceable author statement

The aggregation, arrangement and bonding together of a set of components to form the spindle, the array of microtubules and associated molecules that serves to move duplicated chromosomes apart.

Genes annotated directly (25):
- CEP63 (centrosomal protein 63): involved in, ISS; IBA
- CSNK1D (casein kinase 1 delta): involved in, IDA PMID:10826492; IBA
- GOLGA2 (golgin A2): involved in, IMP PMID:18045989
- GTF2B (general transcription factor IIB): involved in, IEA
- HAUS1 (HAUS augmin like complex subunit 1): involved in, IMP PMID:19369198; IMP PMID:19427217; NAS PMID:20360068; IEA; 1 more
- HAUS2 (HAUS augmin like complex subunit 2): involved in, IMP PMID:19369198; IMP PMID:19427217; NAS PMID:20360068; IEA; 1 more
- HAUS3 (HAUS augmin like complex subunit 3): involved in, IMP PMID:19369198; IMP PMID:19427217; NAS PMID:20360068; IEA; 1 more
- HAUS4 (HAUS augmin like complex subunit 4): involved in, IMP PMID:19369198; IMP PMID:19427217; NAS PMID:20360068; IEA; 1 more
- HAUS5 (HAUS augmin like complex subunit 5): involved in, IMP PMID:19369198; IMP PMID:19427217; NAS PMID:20360068; IEA; 1 more
- HAUS6 (HAUS augmin like complex subunit 6): involved in, IMP PMID:19369198; IMP PMID:19427217; NAS PMID:20360068; IEA
- HAUS7 (HAUS augmin like complex subunit 7): involved in, IMP PMID:19369198; IMP PMID:19427217; NAS PMID:20360068; IBA
- HAUS8 (HAUS augmin like complex subunit 8): involved in, IMP PMID:19369198; IMP PMID:19427217; NAS PMID:20360068; IBA
- HDAC3 (histone deacetylase 3): involved in, IMP PMID:18326024
- INO80 (INO80 complex ATPase subunit): involved in, IMP PMID:20237820
- KASH5 (KASH domain containing 5): involved in, IBA; IEA
- KIF11 (kinesin family member 11): involved in, IEA
- MAP9 (microtubule associated protein 9): involved in, IEA
- NCOR1 (nuclear receptor corepressor 1): involved in, IMP PMID:18326024
- NEK2 (NIMA related kinase 2): involved in, TAS PMID:16280549; IEA
- NEK6 (NIMA related kinase 6): involved in, TAS PMID:21200151; IEA
- NEK7 (NIMA related kinase 7): involved in, TAS PMID:17727698; IEA
- RCC1 (regulator of chromosome condensation 1): involved in, IMP PMID:17435751
- RPS3 (ribosomal protein S3): involved in, IMP (happens during mitotic cell cycle) PMID:23131551
- STARD9 (StAR related lipid transfer domain containing 9): involved in, IMP PMID:22153075; IBA
- TNKS (tankyrase): involved in, TAS PMID:17026964

Genes annotated directly: involved in, IBA (11):
MAPRE1, MAPRE2, MAPRE3, PPP2R1A, PPP2R1B, SAC3D1, TUBGCP2, TUBGCP3, TUBGCP4, TUBGCP5, TUBGCP6

Complexes and other annotated entities (1):
- HAUS complex: involved in, NAS PMID:20360068

Further genes annotated to more specific terms (59):
AAAS ABRAXAS1 ABRAXAS2 ARHGEF10 AURKB AURKC BCCIP BIRC5 CCDC61 CCDC66 CCDC69 CDCA8 CEP192 CHEK2 CLASP1 CLASP2 DCAF13 DDB1 FLNA INCENP KANSL1 KANSL3 KIF15 KIF23 KIF2A
KIF3B KIF4A KIF4B KIFC1 KPNB1 LSM14A LZTS2 MAP10 MISP MZT1 NDC80 NUMA1 PIBF1 PRC1 PRICKLE1 PTEN RAB11A RACGAP1 RANGRF RHOA SKA1 SKA2 SKA3 SMC1A SMC3
SPICE1 STAG1 STAG2 TPX2 TUBB8 UHRF1 WASHC5 WRAP73 ZNF207

Identifier: GO:0051225
Synonyms: bipolar spindle biosynthesis; bipolar spindle formation; spindle biosynthesis; spindle formation
Parent terms: is a spindle organization; is a membraneless organelle assembly; part of chromosome segregation
Child terms with annotated genes: spindle midzone assembly (13); anastral spindle assembly (1); meiotic spindle assembly (10); mitotic spindle assembly (50)
